Organism: Homo sapiens
Source: DisGeNET, all sources
Class: Disease or Syndrome

Score 0.3 or more (4):
- UROD (uroporphyrinogen decarboxylase)
- HFE (homeostatic iron regulator)
- CYP1A2 (cytochrome P450 family 1 subfamily A member 2)
- CPOX (coproporphyrinogen oxidase)

Score below 0.1, mostly text-mined (26):
- IL6 (interleukin 6)
- HAMP (hepcidin antimicrobial peptide)
- CD6 (CD6 molecule)
- PTEN (phosphatase and tensin homolog)
- TFRC (transferrin receptor)
- BCL2 (BCL2 apoptosis regulator)
- CYP1A1 (cytochrome P450 family 1 subfamily A member 1)
- CYP2E1 (cytochrome P450 family 2 subfamily E member 1)
- EEF1A2 (eukaryotic translation elongation factor 1 alpha 2)
- FECH (ferrochelatase)
- GLS (glutaminase)
- GSTM1 (glutathione S-transferase mu 1)
- GSTT1 (glutathione S-transferase theta 1)
- MMP3 (matrix metallopeptidase 3)
- SERPINA1 (serpin family A member 1)
- SOAT1 (sterol O-acyltransferase 1)
- TFR2 (transferrin receptor 2)
- TNF (tumor necrosis factor)
- UROS (uroporphyrinogen III synthase)
- KL (klotho)
- HPGDS (hematopoietic prostaglandin D synthase)
- SLC40A1 (solute carrier family 40 member 1)
- SLCO6A1 (solute carrier organic anion transporter family member 6A1)
- HJV (hemojuvelin BMP co-receptor)
- OR10A4 (olfactory receptor family 10 subfamily A member 4)
- GSTK1 (glutathione S-transferase kappa 1)

Disease: Porphyria Cutanea Tarda
UMLS: C0162566
